Organism: Mus musculus
Source: Mouse Genome Informatics, Mammalian Phenotype annotations of single-gene genotypes

Genes whose perturbation gives this phenotype (2):
- Lhx3 (LIM homeobox protein 3): Lhx3<tm1Lmgd>/Lhx3<tm1Lmgd> PMID:8638120
- Insm1 (insulinoma-associated 1): Insm1<tm1Cbm>/Insm1<tm1Cbm> PMID:24227653

Phenotype: absent thyrotrophs
absence of an anterior pituitary cell that produces thyroid-stimulating hormone
Identifier: MP:0008339
Synonyms: absent pituitary TSH-producing cell; absent pituitary TSH-secreting cell; absent thymotrope; absent thyreotroph; absent thyrotrope; absent TSH cell
Parent terms: is a decreased thyrotroph cell number
